Gene set: PMC7962738 F1
Species: Homo sapiens
Database: Enrichr library PFOCR Pathways 2023
Study: PMC7962738
Set type: genes read from a pathway figure of a published paper
Resource: https://pfocr.wikipathways.org/

Genes (23):
ALDOA, CS, FBP1, FH, FLNB, G6PC1, GAPDH, GAPDH-PS15, GPI, MPC1, MPC2, OGDH, OGT, PC, PCK1, PCX, PDK4, PFKL, PGAM1, PGK1, PGM1, PIGQ, TPI1
